stomach hypoplasia
Mus musculus, Mouse Genome Informatics, Mammalian Phenotype annotations of single-gene genotypes

decrease in the number of normal cells in normal arrangement in the stomach, typically resulting in decreased size

Identifier: MP:0010788
Synonyms: gastric hypoplasia; hypoplastic stomach
Parent terms: is a small stomach

Genes whose perturbation gives this phenotype (3):
- Dhrs7b (dehydrogenase/reductase 7B): Dhrs7b<Gt(OST255410)Lex>/Dhrs7b<Gt(OST255410)Lex>
- Greb1l (growth regulation by estrogen in breast cancer-like): Greb1l<em1Cjea>/Greb1l<em1Cjea> PMID:29100091
- Pbx1 (pre B cell leukemia homeobox 1): Pbx1<tm1Mlc>/Pbx1<tm1Mlc> PMID:11566859; Pbx1<em1Dunw>/Pbx1<em1Dunw> PMID:31625560
